HSF2 (heat shock transcription factor 2)
Homo sapiens, ChEA3 tissue library, urinary

Content: genes co-expressed with the factor in samples of this tissue

Co-expressed genes (300):
CDC7, SCML2, RFC5, PCGF6, CDCA7, NONO, MCM6, RBBP7, CDC23, BLM, CHD1L, SUPT16H, SRSF7, TCP1, KATNA1, TTK, DDX20, MCM3, LARS1, MSH6, CCT4, SNRNP40, HBS1L, DTL, EXOSC9,
NUP205, POLE2, TXLNG, PRIM1, NUP133, MCMBP, HNRNPC, CDC25A, SIX1, DHX9, MAD2L1, SMC3, LIN9, NOL11, GLO1, SLC6A15, DHFR, FBXO5, TARS1, KIF11, TAF5, MCM2, EME1, RRM1, CTPS1,
PAICS, CKAP2, CENPQ, SF3A3, IARS1, RAD51AP1, PPAT, TIPIN, SERBP1, COPS3, LRCH2, FANCI, SLAIN1, WDHD1, RNF138, PRC1, LTV1, SRSF1, CSTF3, SNRNP48, POLA1, NCAPG, WASF1, DEPDC1, PARP1,
ZUP1, ABCE1, RFC4, CDC45, MCM10, ILF2, USP39, MAP3K7, USP1, RPAP3, RIOK1, RFC3, ELOVL2, YTHDF2, LBR, SAAL1, VRK1, TFAM, RAN, SSRP1, IQCB1, NVL, CBX2, LRRC40, TMPO,
BUB3, KLHL23, CDC25C, NCAPD3, NUDT11, GNL2, TOPBP1, NUP160, CCDC77, RPA2, CDC6, HEY1, TAF4B, CCT7, AGK, HNRNPR, TIMELESS, DDX50, RFC2, WDR3, MKS1, CENPU, MZT1, SKA2, SASS6,
PDCD2, MIS12, EXO1, MTNAP1, SRSF2, ELOVL4, CDK1, LMNB1, TCERG1, TGDS, BORA, ZNF689, CKAP5, SAE1, TMEM237, TXNDC16, RAE1, CHAF1A, GMNN, NUP88, PAX3, SCML1, ORC1, FIGNL1, MCM4,
NKRF, MCM7, HDAC2, EZH2, BRIX1, DPYSL5, RPRD1A, XRCC6, PLK4, NDC1, POU4F1, COIL, RAD54L, XPO5, NUP62CL, SRSF3, C1QBP, DCLRE1A, RPL36A, CSE1L, CCDC43, EFTUD2, ELP1, STIP1, CCT3,
SH3GL3, NUSAP1, GINS2, METAP2, RACK1, TCOF1, SLF1, WTAP, INTS7, UTP18, MTHFD1, CCDC138, IGF2BP1, RANBP1, DNA2, RPS4X, NOC3L, NCAPH, PPM1E, PPP1R8, LAS1L, YARS1, NUP93, KIF15, ZWINT,
FEN1, RAC3, CENPV, NOLC1, PPIL1, AGTPBP1, PPP5C, ZW10, PCMT1, INTS13, MSH2, TOP2A, RPF2, UBA2, RPL4, CCDC117, CENPH, POLA2, CLNS1A, MARS1, DDX21, TSR1, PRMT5, ZNF146, PM20D2,
KPNB1, EXOSC10, POLR2B, NT5C3B, ASNSD1, CEP85, ZWILCH, CCNA2, HLTF, H2AZ1, PRPSAP2, SSB, EPRS1, CUL1, DNAJC8, RPS7, OLA1, ZNF887P, RFC1, KDM1A, MASTL, PPP1CC, EIF3D, SUMO2, ATF4,
LRR1, EIF1AX, FARSB, NEUROG2, MTREX, MTHFD2, GEMIN5, SLC16A1, ALKBH1, NAE1, CHEK1, TAF11, POLE3, C18ORF21, IMPDH2, SNRPA1, DIS3, BLMH, RCC2, RTRAF, WDR75, RNF40, SMC2, MCM5, HMG20A,
SNRPB, BUB1, RCC1, SYCP2L, POLE, HNRNPL, DDX46, NAA15, PHF6, UBE2O, RFXAP, NASP, NEMP1, EWSR1, NSMCE4A, TBP, MORF4L2, MTF2, DESI2, AURKB, ADAM11, DHX33, BCLAF1, NCAPG2, ALKBH8
